# glial cell activation

Organism: Rattus norvegicus
Source: Gene Ontology annotations
Aspect: biological process
Evidence codes: IMP mutant phenotype

A change in morphology and behavior of a glial cell resulting from exposure to a cytokine, chemokine, cellular ligand, or soluble factor.

Genes annotated directly (1):
- Slc9a6 (solute carrier family 9 member A6): involved in, IMP PMID:34928329

Further genes annotated to more specific terms (48):
Tlr1 Cx3cr1 Egfr Nampt C5ar1 Ifngr2 Tlr9 Il10 C1qa Cntf Trem2 Il4 Psen1 Smo Csf1r Il1b Jak2 Adora2a Lrp1 Casp1 Tyrobp Fpr2 Il13 Tlr6 Tlr3
App Zeb2 Itgam Cx3cl1 Grn Jun Kcnj8 Tlr4 Tnfrsf1a Clu Trpv1 Naglu Il10ra Bace2 Snca Mt2 Ifng Ager Tnf Tlr2 Il33 Ifngr1 Agt

Identifier: GO:0061900
Parent terms: is a cell activation; part of neuroinflammatory response
Child terms with annotated genes: microglial cell activation (36); astrocyte activation (22)
